GO term: pre-mRNA intronic binding
Species: Rattus norvegicus
Database: Gene Ontology annotations
Description: Binding to an intronic sequence of a pre-messenger RNA (pre-mRNA).
Identifier: GO:0097157
Synonyms: pre-messenger RNA intronic binding; pre-mRNA intron binding
Parent terms: is a pre-mRNA binding
Child terms with annotated genes: pre-mRNA intronic pyrimidine-rich binding (2)
Aspect: molecular function
Evidence codes: IBA biological aspect of ancestor; IDA direct assay; IEA electronic annotation; ISO sequence orthology; ISS sequence or structural similarity

Genes annotated directly (5):
- Rbm41 (RNA binding motif protein 41): enables, IBA
- Rnpc3 (RNA-binding region (RNP1, RRM) containing 3): enables, IBA
- Hnrnpl (heterogeneous nuclear ribonucleoprotein L): enables, ISS; ISO
- Fblim1 (filamin binding LIM protein 1): enables, ISS; ISO
- Rbm20 (RNA binding motif protein 20): enables, IDA PMID:24960161; IEA; ISO

Genes annotated directly: enables, IEA; ISO (4):
- Tardbp (TAR DNA binding protein)
- Rbpms (RNA binding protein, mRNA processing factor)
- Sox9 (SRY-box transcription factor 9)
- Rbm4 (RNA binding motif protein 4)

Genes annotated directly: enables, ISO (4):
Hnrnpa2b1, Rbm7, Ep300, Rbm24

Further genes annotated to more specific terms (1):
Elavl4
